Disease: polyhydramnios, megalencephaly, and symptomatic epilepsy
Species: Rattus norvegicus
Database: Alliance of Genome Resources disease annotations
Description: A syndrome characterized by polyhydramnios, distinctive craniofacial features, infantile-onset epilepsy, hypotonia, macrocephaly, and global developmental delay that has material basis in homozygous mutation in the STRADA gene on chromosome 17q23.3.
Identifier: DOID:0070511
Synonyms: PMSE; PMSE syndrome; Pretzel syndrome
Parent terms: is a autosomal recessive disease; is a epilepsy; is a syndrome; is a polyhydramnios; is a Macrocephaly; is a Psychomotor Disorders
Evidence codes: IEA electronic annotation

Associated genes (1):
- Strada (STE20 related adaptor alpha): implicated via orthology, IEA based on STRADA (Hsa)
